microRNA set: GO0046826 negative regulation of protein export from nucleus
Species: Homo sapiens
Database: miEAA, miRWalk GO mature

microRNAs (23):
- hsa-miR-222-3p
- hsa-miR-192-5p
- hsa-miR-193b-3p
- hsa-miR-129-5p
- hsa-miR-151a-5p
- hsa-miR-30c-5p
- hsa-miR-149-5p
- hsa-miR-31-5p
- hsa-miR-1301-3p
- hsa-miR-204-5p
- hsa-miR-98-5p
- hsa-miR-17-5p
- hsa-miR-16-5p
- hsa-miR-331-3p
- hsa-miR-191-5p
- hsa-miR-340-5p
- hsa-miR-335-5p
- hsa-miR-129-2-3p
- hsa-miR-30b-5p
- hsa-miR-92a-3p
- hsa-miR-215-5p
- hsa-miR-155-5p
- hsa-miR-138-5p
